Organism: Escherichia coli K-12
Source: Gene Ontology annotations
Aspect: biological process
Evidence codes: IGI genetic interaction

Genes annotated directly (1):
- malX (PTS enzyme IIBC component MalX): involved in, IGI with glk, ptsG, manZ PMID:1856179

GO term: carbohydrate utilization
A series of processes that forms an integrated mechanism by which a cell or an organism detects the depletion of primary carbohydrate sources,usually glucose, and then activates genes to scavenge the last traces of the primary carbohydrate source and to transport and metabolize alternate carbohydrate sources. The utilization process begins when the cell or organism detects carbohydrate levels, includes the activation of genes whose products detect, transport or metabolize carbohydrates, and ends when the carbohydrate is incorporated into the cell or organism's metabolism.
Identifier: GO:0009758
Parent terms: is a response to nutrient levels
